# familial episodic pain syndrome 2

Organism: Homo sapiens
Source: Alliance of Genome Resources disease annotations
Evidence codes: IAGP association of genotype and phenotype

A familial episodic pain syndrome characterized by adult-onset of paroxysmal pain mainly affecting the distal lower extremities that has material basis in heterozygous mutation in the SCN10A gene on chromosome 3p22.

Associated genes (1):
- SCN10A (sodium voltage-gated channel alpha subunit 10): implicated, IAGP

Identifier: DOID:0111730
Synonyms: FEPS2
Parent terms: is a autosomal dominant disease; is a familial episodic pain syndrome
